# methiothepin BOSS

Organism: Homo sapiens
Source: Enrichr library DSigDB
Set type: genes related to a drug: targets, kinase assay hits, perturbation signatures and literature links
Resource: http://tanlab.ucdenver.edu/DSigDB/DSigDBv1.0/

Genes (24):
- AR (androgen receptor)
- ATXN2 (ataxin 2)
- CBX1 (chromobox 1)
- CD52 (CD52 molecule)
- DRD1 (dopamine receptor D1)
- EHMT2 (euchromatic histone lysine methyltransferase 2)
- GBA1 (glucosylceramidase beta 1)
- GMNN (geminin DNA replication inhibitor)
- HTR1A (5-hydroxytryptamine receptor 1A)
- HTR1B (5-hydroxytryptamine receptor 1B)
- HTR1D (5-hydroxytryptamine receptor 1D)
- HTR1E (5-hydroxytryptamine receptor 1E)
- HTR1F (5-hydroxytryptamine receptor 1F)
- HTR2A (5-hydroxytryptamine receptor 2A)
- HTR2B (5-hydroxytryptamine receptor 2B)
- HTR2C (5-hydroxytryptamine receptor 2C)
- HTR3A (5-hydroxytryptamine receptor 3A)
- HTR4 (5-hydroxytryptamine receptor 4)
- HTR5A (5-hydroxytryptamine receptor 5A)
- HTR6 (5-hydroxytryptamine receptor 6)
- HTR7 (5-hydroxytryptamine receptor 7)
- STK33 (serine/threonine kinase 33)
- TDP1 (tyrosyl-DNA phosphodiesterase 1)
- VDR (vitamin D receptor)
